# zinc ion transmembrane transporter activity

Organism: Rattus norvegicus
Source: Gene Ontology annotations
Aspect: molecular function
Evidence codes: IBA biological aspect of ancestor; IDA direct assay; IEA electronic annotation; IMP mutant phenotype; ISO sequence orthology; ISS sequence or structural similarity; TAS traceable author statement

Enables the transfer of zinc (Zn) ions from one side of a membrane to the other.

Genes annotated directly (16):
- Slc30a5 (solute carrier family 30 member 5): enables, IEA; IBA; ISO
- Slc30a7 (solute carrier family 30 member 7): enables, IEA; ISS; IBA; ISO
- Slc39a13 (solute carrier family 39 member 13): enables, ISS; IBA; ISO
- Slc30a4 (solute carrier family 30 member 4): enables, IDA PMID:9354792; IBA; IEA; ISO
- Slc39a1 (solute carrier family 39 member 1): enables, IEA; ISO
- Slc30a6 (solute carrier family 30 member 6): enables, IEA; ISO
- Slc30a9 (solute carrier family 30 member 9): enables, IEA; ISO
- Slc39a7 (solute carrier family 39 member 7): enables, ISS; IBA; ISO
- Slc39a4l: enables, TAS
- Slc39a8 (solute carrier family 39 member 8): enables, IBA
- Slc30a1 (solute carrier family 30 member 1): enables, IDA PMID:16741752; IDA PMID:7882967; IMP PMID:7882967; IBA
- Slc30a8 (solute carrier family 30 member 8): enables, IMP (part of zinc ion import across plasma membrane) PMID:19479076; IBA; IEA; ISO
- Slc39a9 (solute carrier family 39, member 9): enables, ISS; ISO
- Slc30a2 (solute carrier family 30 member 2): enables, IDA PMID:8617223; TAS; IBA; ISO
- Slc30a10 (solute carrier family 30, member 10): enables, IBA; ISO
- Slc39a10 (solute carrier family 39 member 10): enables, IBA; ISO

Genes annotated directly: enables, ISS; IBA; IEA; ISO (4):
Slc39a6 Slc39a11 Slc39a3 Slc39a4

Genes annotated directly: enables, ISO (4):
- Slc11a2 (solute carrier family 11 member 2)
- Slc39a12 (solute carrier family 39 member 12)
- Trpm3 (transient receptor potential cation channel, subfamily M, member 3)
- Trpm7 (transient receptor potential cation channel, subfamily M, member 7)

Genes annotated directly: enables, IBA; IEA; ISO (4):
- Slc39a14 (solute carrier family 39 member 14)
- Slc39a5 (solute carrier family 39 member 5)
- Slc39a2 (solute carrier family 39 member 2)
- Slc30a3 (solute carrier family 30 member 3)

Shown not to apply (2):
- Slc30a10 : enables, ISO
- Slc11a2 : enables, ISO

Further genes annotated to more specific terms (1):
- Slc11a1 (solute carrier family 11 member 1)

Identifier: GO:0005385
Parent terms: is a transition metal ion transmembrane transporter activity
Child terms with annotated genes: zinc efflux transmembrane transporter activity (2); zinc:bicarbonate symporter activity (1); zinc:proton antiporter activity (8)
